Organism: Homo sapiens
Source: Enrichr library lncHUB lncRNA Co-Expression
Set type: genes whose expression correlates most with the named gene across public RNA-seq samples
Resource: https://amp.pharm.mssm.edu/lnchub/

Genes (100):
C19orf38, VSIR, NLRP12, BIN2, GAB3, AGO4, DOCK2, NFAM1, NFE2, PADI4, ADGRE1, LYL1, POLG2, FGR, CEACAM4, NUTM2G, C3orf62, CD300C, NPIPB9, C11orf21, LAIR1, RAB37, TMEM71, SPMIP3, RPA4,
NPIPB2, RGS18, TEPSIN, CCDC200, DPEP2, FES, CACNA2D4, NCKAP1L, UNCX, LILRA2, LY6G5B, LILRA1, FCN1, NPIPB5, RIPOR2, CLEC12B, CFP, CLEC12A, NPIPB8, MNDA, NPIPB11, TSSK3, C16orf54, PEAK3, ATG16L2,
LILRB2, P2RX1, IRAK3, ANKRD13D, NPIPB4, CD300LB, RASGRP2, NPIPB13, HDAC10, DOK3, IL17RA, CD300LF, RNASE2, MEFV, NLRP3, PRAM1, NPIPB6, TSPAN16, GMIP, MS4A4E, PTPN6, WDFY2, AGAP6, FAM229A, PLCB2,
HK3, LAT2, CD33, LILRA6, MYO1G, GAPT, FCAR, RASSF1, SIRPB2, RASGRP4, S100Z, NAIP, TSPAN32, DENND4B, MYO1F, NPIPB3, SRGN, SIRPD, PARVG, FMNL1, EVI2B, TAS2R60, LILRB3, NPIPB12, ARRDC5

Gene set: LINC02631
